# protein transport within lipid bilayer

Organism: Rattus norvegicus
Source: Gene Ontology annotations
Aspect: biological process
Evidence codes: IMP mutant phenotype

The directed movement of a protein from one location to another within a lipid bilayer.

Genes annotated directly (1):
- Itgb1 (integrin subunit beta 1): involved in, IMP PMID:19420267

Further genes annotated to more specific terms (9):
Cd24, Reep2, Umod, Arl6, Tsc2, Rilpl2, Clip1, Rftn1, Rilpl1

Identifier: GO:0032594
Synonyms: protein translocation within membrane
Parent terms: is a intracellular protein transport; is a membrane organization
Child terms with annotated genes: B cell receptor transport within lipid bilayer (1); protein transport into membrane raft (6); protein transport out of membrane raft (1); chemokine receptor transport within lipid bilayer (1); protein transport from ciliary membrane to plasma membrane (3)
